Gene set: Immunodeficiency with hyper IgM type 1
Species: Homo sapiens
Database: Enrichr library Rare Diseases AutoRIF ARCHS4 Predictions
Set type: genes associated with a disease
Resource: https://amp.pharm.mssm.edu/geneshot/

Genes (200):
ARHGAP45, TYMP, LILRB2, AMPD3, CCR5, IL10RA, DUSP2, PARVG, TNIP1, RPS6KA1, IRF7, IRF9, HCK, CD48, LITAF, HCLS1, PML, CYTIP, CD40, PSD4, SLC15A3, LCP1, IL16, RAPGEF1, CD4,
CCDC88B, TMC8, PIK3AP1, RELB, SIGLEC1, PIK3CD, SP100, BATF, CARD11, SH3BP1, RAC2, DOCK2, INPP5D, MYO1G, TRIM22, SIPA1, TMC6, CYTH4, TRAF1, IKZF1, LGALS9, BCL3, SBNO2, RHOG, SOCS1,
CYTH1, IRF5, STX11, FMNL3, SAMSN1, TRIM25, CD80, TNFRSF1B, CD274, PLEK, NCF1, HLA-DRB1, CD53, MX2, TGFB1, SHFL, LYN, CCR7, NLRC5, GPSM3, FNBP1, IL21R, RIN3, WIPF1, HELZ2,
SMAP2, ARHGAP4, CD74, RUNX3, HLA-E, RASAL3, RNF19B, SP110, ARHGAP25, STAT6, ISG20, IL4R, TICAM1, ELF4, CYBA, HLA-A, CASP4, LPXN, ARPC1B, LILRB4, RASSF5, OAS1, ADORA2A, MX1, GPR132,
STXBP2, DOCK8, APOL3, NINJ1, TNFAIP2, STAT5A, PPP1R18, LCP2, OGFR, PILRA, IL2RG, GRAMD1A, MSC, ARHGAP30, MGAT1, HLA-DPB1, CORO7, UBA7, TNFRSF14, MAN2B1, OAS2, THEMIS2, IFI35, WAS, APBB1IP,
TYK2, DUSP5, RFTN1, SASH3, XXBAC-BPG246D15.9, TSPAN33, MAP4K1, NFKB2, BTG1, LAPTM5, TAP1, MYO9B, TNFAIP8, SLAMF7, PLEKHO1, ARHGEF1, LSP1, DHX58, NOD2, CSK, TCIRG1, CD37, ARID5A, ADPRH, VAV1,
PARP14, ARHGAP27, DENND1C, SQOR, B2M, LY75, ADCY7, TNF, SLAMF1, DEF6, CTSH, PRKCD, IL15RA, NCF1C, ICAM1, HLA-B, PIM3, NCKAP1L, CH507-9B2.1, FERMT3, HLA-DQB1, TFEB, AKNA, IFIH1, LILRB1,
PARP10, EPSTI1, PTPN6, NFKB1, PIK3R6, UNC93B1, IFI16, NFKBIE, PTK2B, PIK3R5, JAK3, PARP12, SP140, GBP2, TNFSF9, GADD45B, EHD1, FMNL1, GMIP, IRF1, ZC3H12A, HLA-DMB, ZNFX1, CORO1A, MOB3A
